PANC 02.03
Homo sapiens, Harmonizome dataset Klijn et al., Nat. Biotechnol., 2015 Cell Line Gene Expression Profiles

Set type: cell line
Association: gene-cell line associations by differential expression of gene across cell lines
Measurement: gene expression by RNA-seq

High expression (542):
RASA1, ATG16L1, TRIM21, TEF, ZNF264, PES1, TAB1, DUSP18, PFDN1, NPEPPS, APOL3, RTCB, PEX26, ZNF773, NMT1, TFIP11, ZNF805, PSCA, SNRPD3, CBY1, DNAAF19, GRK3, ZNF74, FRYL, JOSD1,
ZNF17, TBC1D10A, EIF3D, ZNF543, ZNF416, APOL6, CHST6, ZNF772, E2F8, PRR29, NUP98, ANKHD1-EIF4EBP3, S100A5, ANKHD1, IPO7, ARHGAP26, TRIM34, GLRX5, TSG101, AAK1, PGAP2, PIGV, UEVLD, TOMM22, PLEKHM1,
FAM3C, MED13, SF3A1, DYNLL2, FAM86EP, NR1H3, SAAL1, DHX8, HBEGF, GUCD1, PCDH1, TGM2, SBF2, CANT1, ZNF419, COQ2, ZNF304, DRC1, SLC45A3, DDX60, INSIG2, SPTY2D1, LIPH, B4GALT5, TMEM9B,
MYH15, LIF, FAM222B, RRM1, MIR4315-2, CDON, MRPL17, ELOVL6, MCM5, BTBD10, CDC42EP4, SPECC1L, STK39, SRRD, SPTLC2, STIM1, MTBP, TMX2-CTNND1, CLTC, CTNND1, TMC7, MRPL27, HOXB3, PSMA1, ASAP2,
MKRN2OS, CHMP2B, IFI35, RASAL2, ITPRID2, LOC257396, ZDHHC13, MISFA, S100A6, ARAP2, ZNF547, CTSV, ZFP91, DCBLD2, AHNAK, SPOP, RANGAP1, TRAPPC2B, MUC20, IFT27, UBE2Z, H1-0, ATP5PD, LOC338667, MIR4263,
MYEOV, CASP8, TAOK3, ATP13A3, DTX2, SOCS6, SBF2-AS1, IMPACT, RDM1, ATAD2, ERBIN, TRAPPC3, CETN3, HEXIM1, RNF215, ANKEF1, CTR9, TMEM41A, BTBD8, SPTLC1, C11orf58, AMBRA1, PIGG, FAM111A, EFNA5,
DTX3L, DMC1, C1orf116, CRKL, RPEL1, MAP4K4, BCL10, IFIT2, ANO1, MYH16, CTNNAL1, GCOM1, GPRC5A, FAF2, INPP4B, DDX60L, USP18, COG1, SAMD12, TOB1, USP47, TXN2, OASL, ATP9B, TRIM68,
GTPBP1, MIR4435-2HG, RBM27, LOC100652758, HTATIP2, FN3KRP, PPL, GPAT3, ARHGAP27, ITGB4, VCF1, UNC13D, RHBDL2, PPP1R36, PNPO, IFITM10, SSPN, LDHA, ABCA1, SRP68, ACSF2, PCTP, SPATS2L, DRC12, BHLHE41,
VPS8, FLNB-AS1, EIF4G2, HEXIM2, CENPK, ANKRD31, COPB1, CIMIP2A, RNF149, ALDH3B1, CHMP3, ZNFX1, LOC100506286, TBX6, PRRG4, SLC39A11, NGEF, CDC27, GALNT12, LGALS3BP, TMEM35B, SEC16B, PMEPA1, DHX58, ZNF548,
LOC100132240, PSME2, C3orf38, PSMC5, EIF2AK2, RNF103-CHMP3, MBP, NFE2L3, FBXO28, ENDOV, PRMT3, TMEM139, TGFA, FLNB, TUG1, IFI27, TMEM182, PARP9, AKAP3, PKN2, RALBP1, THG1L, TMEM101, HPS4, LRRC46,
DIAPH1, ZC2HC1C, RALB, GJC1, SDF2, TMOD3, GJA9, CAST, VILL, IFIT1, IFIH1, NTAQ1, MUC4, ACER2, SENP2, LOC100287290, KNSTRN, ACOX1, HERC6, MAML2, ABHD10, REEP3, ACAP2, NEMP2, APOL2,
EHHADH, FGD6, CHM, SNAP29, EMP1, BAIAP2, IVD, DENND2D, ZDHHC5, PALB2, DCAF7, PTRH2, APOBEC3F, UBE2L6, TMEM185B, CLIP4, AIG1, PCBD2, RHOF, GDE1, LAMB3, SIM2, TATDN1, LOC100294362, SLC38A9,
PEPD, FAM111B, ADAP1, RPA3, ARHGAP23, SLX4IP, SMARCAL1, ZNF776, LRIF1, TXK, MTFP1, MRPL10, SLC35E4, LSG1, MIR4761, FAM86C1P, ARHGEF28, RARRES1, BMAL2, LINC00467, GRAMD1C, MARVELD2, LOXL4, IFIT3, ANXA3,
LRRC8A, MIEF1, TMEM17, TYW2, EHHADH-AS1, PLAU, ANXA2, XYLT2, CMTR2, TAF10, TCN2, MT-TQ, TMBIM1, TLR1, MT-TI, CKLF-CMTM1, FBXO36, PLSCR1, CIMAP2, CFAP68, CORO2A, ITCH, PAK2, HERC5, MT-TM,
MET, PSMD12, LITAF, LPCAT2, SLC22A20P, WIPF2, PTK6, ERCC8, TMEM120B, SP100, LAMA3, TMEM245, SAMD9, MDH1B, FAM86C2P, SRBD1, TSPAN1, CKLF, SEC22A, SLC35D4, GSTCD, TAOK1, OAS1, WASHC5, ZNF620,
C12orf60, FLJ23867, NEDD4L, RTTN, MIR4315-1, OGFOD3, CFAP45, C10orf55, FAXDC2, CSNK1G1, MAPK1, LOC100507412, TMC4, PLAAT4, DARS2, GULP1, RNF111, ARMC7, SLC15A3, DNAJB1, KIF13B, SLC37A2, DTX4, ISG15, STRN3,
OAS3, SPATA31H1, VEZT, CUEDC1, ESRP1, MIR3614, CASP4, ZMAT2, NUDCD1, ZC3H7B, RNF213, LOC100131347, ALPK1, ZCCHC4, SLC20A1, ASCC1, APPBP2, IFTAP, DHDH, FBXO15, UPK2, ABLIM3, KANSL1-AS1, INTS2, NBR1,
STEAP2, RBM43, TRIM47, CAPS, ADAM8, BAZ2B, ZNF530, TRIM78P, KCTD2, DNTTIP1, IFT70A, WDR53, EMC2, SPAG16, OSBP, S100A2, PEX13, RNF141, COMT, KDM4D, QNG1, ELP4, GREB1L, KANSL1, ZNF609,
CCDC47, ZFP91-CNTF, EFR3A, HMGXB4, LOC100506325, IFT70B, SPNS2, SUN2, CALCOCO2, EFTUD2, SP110, CPED1, EPHA2, NMI, FBXO7, GTF2IRD2P1, MYO1E, NEK11, CDS2, ATXN7L3, ATMIN, FAM91A1, DLG1-AS1, TRIM25, FOSL1,
RIF1, APOOL, UBXN7, TOR1AIP2, ALPK3, NF1, ABHD15, SPON1, CRIPT, CMTM7, NRIP1, AP2B1, AK4, RBMS2, EBAG9, GSTO2, MROH6, SNRK, BRIP1, CYSRT1, TMED7, MEAK7, CLMN, METTL15, C11orf65,
DERL1, NT5C3A, TMUB2, ITGA3, BATF2, LARP1, CHRNA5, TTC7A, RABGAP1L, ARFIP2, RFWD3, CNNM4, HSPA5, ACSL5, MACF1, FBXL5, OSBPL1A, ITGA6, ZNF551, PTAFR, CYFIP1, PPP3CA-DT, CCDC9B, UBALD2, BFSP1,
SENP8, TNFRSF6B, EHF, TRIM5, HEATR6, FMO4, RIGI, TNK2, CIRSR, AURKC, NYNRIN, NAPEPLD, ENKUR, TJP2, BSX, CSNK1D, AP1S3

Low expression (883):
MSS51, LOC90834, ADCY10P1, SLC26A6, IL10RB-DT, DXO, GPR75, SUB1, LOC644656, SNORD50B, SNORD49A, FAM156A, MAK, LINC01311, WHR1, LINC01089, SNORD87, MUSTN1, LOC100507131, MIR7-1, CENPBD2P, DCDC2B, SNORD100, NEU1, SNORA55,
LOC644961, ST7-OT4, FAM229A, SNHG9, LOC100506804, MIR4258, FLJ38717, DOCK11, MIR4691, PSMD6-AS2, OTULIN, MFAP4, PAIP1, SNORA61, PTDSS2, PLAC8L1, SNORA27, ABHD14A-ACY1, LRRC14, IRF7, LOC646719, SNORA17A, KHDRBS3, CYB5R3, GPR62,
VWCE, LY6G5B, TNFRSF13C, BRD9, ACY1, COL2A1, TRMU, UBAP1L, AHI1, SNORD69, SYNE4, SNORD95, LOC642361, GHRL, EIF5AL1, PPT2-EGFL8, SCART1, DRC3, SNORA71C, AGAP6, NNAT, PISD, TAF11, RAD1, MAGED2,
LOC100506639, PDHA1, POLR2J2, MIR1914, MIR4658, LOC100130357, LOC100505716, CDC16, CD99L2, SNORD38A, ECT2L, TUBB1, LOC100507053, SNORA52, LOC399491, SCARNA27, PARGP1, LINC00926, ATP8B5P, LOC100288162, EOLA2-DT, PKDREJ, CPT1C, SUGT1P3, LOC732360,
LAT, TTLL3, ZNF674-AS1, SNORA67, TPT1-AS1, NADK2, SNRNP48, ITGAE, ANKS3, EGFL8, LOC100289561, DPY19L3, SNORD45B, MYO1H, SNORA25, URB1, GNMT, STARD4-AS1, SRPK3, SNORD52, KCNIP2-AS1, GPC2, RPF1, PQBP1, LOC100132356,
ARRB2, AMT, HAUS5, SNORD18B, TDG, SNORA9, ZBTB35, SNHG21, EXOC3, PHKA2, SNX32, ZNRD2-DT, SNORD18C, PRDX4, UPF3A, GUSBP1, MST1, ZNF436-AS1, PHF8, SNORA32, PPIL2, SNORD65, TUBGCP6, LOC100505771, ITIH4,
MARCHF1, PPIEL, NARF-IT1, LOC100506486, CHKB, MIB2, PLEKHG4B, ANKRD23, PPT2, PILRA, PDXDC2P, DCUN1D2, MTMR12, UXT-AS1, SYCE2, UPK3BL1, MIR4743, LINC00852, CAPN7, LHX4, SNORD101, AGER, SNORA5A, CCNL2, KLHL17,
NISCH, LOC100653247, E4F1, ZNF322, CHKB-CPT1B, INTS6-AS1, LINC00539, SNORD5, LEAP2, ZNF432, TOP3B, CENPT, ID3, PNLDC1, SERPINF1, MYLK3, GNL1, TRMT2A, LOC100652925, BORCS6, C5orf34, WFIKKN1, SREBF2, ICE1, LOC100505942,
LSMEM1, SNORD59A, AGTPBP1, PDHB, MIR3911, TSSC4, TLN1, SLC25A11, LOC100507547, TKT, NDUFS6, SLC25A35, ZNF428, LINC01431, MAP3K15, CHD1L, SNORD19, SRRM5, AP2A2, SNHG19, SMA4, SNORA56, MTRR, CCDC78, SNORD18A,
HSD17B10, JPH3, C1orf21, LCAT, DROSHA, PPP2R5D, RHBDD3, SNAI3-AS1, WDR27, BAG6, RPL23AP64, ZNF335, PILRB, CAND2, LOC100505620, SRF, CILK1, SS18L1, MIR3153, GNL3L, SNORA60, OTUD3, ZNF622, LOC100506458, SCARF2,
HMGN3-AS1, SNORA20, APRG1, HCG18, FOXN3, RAB24, TMEM240, RARS2, GPANK1, SCARNA15, MZF1, RPP14, ARFGAP3, RPLP2, EWSR1, VPS36, LOC391322, SESN3, ZSWIM7, SNORD10, SLC9A5, HTATSF1P2, CSAD, ENTPD7, LOC100129917,
FOXP4, CHRNB2, SNORD28, RANGRF, TCP10L, CAGE1, PEX39, KATNAL2, ZNF580, HIRA, SNORD56, MT-ND5, LOC642846, TMPRSS9, GARNL3, WDR13, SCARNA12, TMA7, EBLN2, APOBEC2, MAPK7, LSS, CUTA, C4B_2, ZNF692,
CLPTM1L, TPTE2P5, FGD5, SPIN2B, ID2, FASTKD3, ARIH2OS, NPR1, FLCN, COLQ, SNORA51, TROAP, YJU2B, THAP8, CATSPERQ, DENND4B, HSF4, APOO, LOC155060, SNORD32A, LRP5L, USP49, SMPD5, RNASEK-C17orf49, OTUD5,
PRKAB2, RTCA-AS1, LOC100507487, ERCC6L2-AS1, SSR1, MIR877, RBM44, TOMM6, MRPL2, TMPRSS6, ATAT1, PTP4A1, LINC01011, LOC100130157, USF2, DENND5B, CAPN11, NAA16, CRNDE, LTBP4, CEP43, TATDN2, NPPA, LDB1, PHKA2-AS1,
RNF8, BOC, FAM167B, POLR2J3, BAP1, KLRG1, LAGE3, SDF2L1, SEPTIN7P2, TRIM27, WDR46, DNAJC21, MIR93, COL11A2, SAP30, PELP1, RBM6, SAP25, LRRC24, PFAS, UQCRC1, DVL2, IL11RA, ZBTB10, NUDT3,
ZNF444, PRSS53, GTSE1, FAM193B, SEC31B, ESS2, UBQLN2, MAP3K10, CHRNB1, TRAPPC14, SAT2, PGM3, LOC100133039, CDK10, KCNIP2, NREP, DACT3, CSNK2B, IQGAP2, ANKH, ZNF844, PLA2G4B, TTC28-AS1, PNPLA6, CAPN3,
MRAP, ZNF232, ICAM5, RNU2-2, PNISR, CCDC107, DGCR6L, MASP2, ZNF614, SNAI3, MAD2L2, NSUN5P1, SELENOM, NSUN2, SRRM2-AS1, GOLGA6L5P, SLC2A8, MATCAP1, MEX3B, PLEKHG4, HDAC10, PRPF39, RIMOC1, NDUFB11, BAMBI,
PITPNA, GRIN3A, RNF115, CDIP1, SNORD38B, ARIH2, SNORD58A, TENT4A, SCNN1D, PHRF1, TAF1C, ZNF610, COX10, SLC27A5, TSSK3, MIR647, MINAR1, RAP2A, MYBBP1A, NSUN5P2, BLOC1S5-TXNDC5, UAP1L1, SNORD79, FAHD2B, RFXAP,
POLR2J, ZNF852, UXT, EHMT2, MTERF2, ZNF706, RPUSD3, INE1, NUP58, TXNDC5, RAF1, LRRC39, RIOK1, LOC100288152, CHTOP, PROCA1, PHKG1, MPIG6B, AHRR, NOL7, TRIM54, ANKRD65, ARHGEF7, MCRS1, NEIL1,
ELAPOR1, SACS, PLCG1, AQP6, MIR1304, SNORA72, KCTD20, VMO1, BACC1, DMAP1, CEMIP, PXK, RHOT2, SENP6, PIDD1, TPST2, MIS12, TTC33, LINC00115, SNORD45C, SMAD4, IP6K2, DUSP22, ATPSCKMT, PRP4K,
CLK2, CIRBP-AS1, SEMA3F-AS1, ZNF480, DYNC1LI1, BET1L, DAXX, RPAIN, SNORA70, SLC9A3, HMGCS1, NRN1L, SLC6A16, DIRAS1, ADCY5, SNX3, MIR4641, HEMK1, EBF4, LIG4, DNPH1, MTCP1, VARS1, RING1, CD160,
KIAA0930, FOXD2-AS1, YDJC, SSBP3, TBPL1, MIIP, TAGLN, TBC1D7, MYLK4, RRAGB, SUPT20H, GNRH1, CLASRP, KHDC4, C19orf38, AP4M1, SMC1A, ARPC4-TTLL3, PROZ, PTOV1, C5orf22, AKAP8L, USF1, SNORD48, SELENOO,
SLC9A3-OT1, HDDC2, ERVK13-1, FAM120C, MARCHF3, GTF2H4, STX10, DCTN3, TTC28, TJAP1, MSANTD2, SNORA5C, SNORD35B, RECQL4, SIRAL2, NPRL2, AARS2, GRIPAP1, GARIN1A, EGR2, PMS2P3, MC1R, SLC25A1, PPP6R2, MT-TL2,
LOC100506114, GHRLOS, CERS4, TPPP, TAMM41, PVRIG, QPCTL, EVL, DDC, MRPS30, ZNF767P, LYG1, ZNF350, YPEL1, RBM5, ARGLU1, UBE2G2, ATP2A1, SERAC1, DOCK4, TRPV1, ASPRV1, MED10, CDADC1, CCT5,
LOC646471, LMNTD2, DENND10, POLR1E, PRH1-PRR4, FBXO9, SNORD44, PHACTR1, NAA80, CFAP58, ROPN1L, DOT1L, CPAP, ARSA, CROCCP2, ZGLP1, SNORD99, LINC02878, CNBD2, RXRB, CD99, HMG20B, LOC100288123, SMIM13, RFTN2,
CTIF, POLR3C, SNORA4, MARCKSL1, TMEM120A, SNORD88B, SNHG3, MIR4292, CABP7, REEP1, PMM1, FAM87B, SNORD55, KRABD4, MT-CO1, TBP, RAD51-AS1, CACNB4, SNED1, TRIM39-RPP21, CMTR1, ATAD3B, SMAP1, ZNF575, DHX33,
SDHA, STARD4, SIRT3, PRR3, IDH3G, APPL1, RASSF1, MTO1, NLRP9, TTC38, C6orf136, ALKBH5, GNL3, LOC100289230, SNORD103A, SLC13A4, PRMT7, SNHG32, MED9, GUSBP11, NOL6, H3C4, MFSD2A, SNORA41, ASB14,
GPAM, LOC692247, RNU2-1, FGD1, CCDC14, TNFRSF19, LHX4-AS1, LINC01004, DYNLT2, SLC26A4, RGL4, RAB11FIP2, TBC1D25, LOC150776, SNORD29, NEURL4, SETD4, TMTC4, SLC35B4, MUM1, SPON2, TEX22, MICAL3, KLRA1P, LLGL1,
BRIX1, HMGB1, LTV1, NKTR, MIR17HG, PHKG2, TBCC, SLIT1, INPPL1, KLHL15, KRABD3, MAP3K12, SEC13, CCDC66, LOC730098, TACR2, DDX51, SNORD6, SLC9D1, LYRM4, SNORD98, NAP1L4, WASHC2C, RASA4, ANKLE1,
RBBP7, ELAC2, ADO, SNHG12, SNORA24, YIPF3, GBA2, ZNF10, C18ORF21, SNORD88C, RNF166, ZSCAN16-AS1, AHSA2P, MIPEPP3, LTB4R, MPC2, RBM5-AS1, MIR324, IFNAR2, ARAF, RNASEK, AMPD2, DRG2, COL5A1, IRF2BP1,
GPKOW, ZSWIM8-AS1, ASCC2, MIR25, SLC25A15, POLR3H, LTB4R2, DHX30, SOD2, BTBD19, LOC100507373, TOP2B, STAC2, SF3B5, PPP2R2D, TEKT4P2, SNORA33, HSF2, RBM3, ZNF841, TSTD3P, SLFNL1, DERL2, IL16, VAMP1,
CLCN6, GSTM4, WDR70, TZMP1, TIMM44, SNORD60, VPS52, DHX16, SCAND1, TFE3, STON1-GTF2A1L, GMPPB, MRPS25, TP53INP2, PTPRG, GUSB, LOC100506504, FCER1G, KLHDC3, SPHK2, FOXRED1, NIPBL, FBXL8, CBX2, POLR1C,
H2BC13, EFR3B, GPAA1, BRPF1, SC5D, CPT1B, CD320, MIR4517, LOC100507316, ELK1, MIR1915HG, TOP3A, MIR497HG, P3H1, NCAPH2, CYB561D2, CLIC4, LRIG2, CCT6A2P, SESN1, BMS1P4, ZBTB17, BRD2, SPAG7, SLC29A4,
FHIP2A, SRRT, RBM10, PUSL1, WRNIP1, PKD1P1, MIR621, ANAPC5, HRAS, RTEL1, EEF1E1-BLOC1S5, KLC3, SNORD47, NDST2, UBE2J1, UBE2Q2P1, DAPK3, CCDC124, GTPBP2, QRICH1, ODF2, SNORD33, TGFBR1, DBIL5P, RPS28,
PRRC2A, SNORD35A, MIR4442, EP400P1, ZFR, PER1, LENG8, SAPCD1, LIN7B, OAZ1, DYRK1B, RHBDL1, PIPSL, ELOVL5, DNAH1, KCNRG, PDCD6, H2BC7, COX7A2, TSPYL2, RPL23P8, MPC1, SETD5, COL7A1, MIR4453,
UQCRBP1, UBL4A, C4B, SENP3, UFM1, ZNF354B, TESK1, NODAL
